GO term: methylenetetrahydrofolate reductase (NADPH) activity
Species: Saccharomyces cerevisiae S288C
Database: Gene Ontology annotations
Description: Catalysis of the reaction: (6S)-5-methyl-5,6,7,8-tetrahydrofolate + NADP+ = (6R)-5,10-methylene-5,6,7,8-tetrahydrofolate + NADPH + H+.
Identifier: GO:0106313
Parent terms: is a methylenetetrahydrofolate reductase [NAD(P)H] activity
Aspect: molecular function
Evidence codes: IEA electronic annotation

Genes annotated directly (2):
- MET12 (methylenetetrahydrofolate reductase (NAD(P)H) MET12): enables, IEA
- MET13 (methylenetetrahydrofolate reductase (NAD(P)H) MET13): enables, IEA
